Organism: Danio rerio
Source: Gene Ontology annotations
Aspect: biological process
Evidence codes: IMP mutant phenotype

Genes annotated directly (3):
- asap1a (ArfGAP with SH3 domain, ankyrin repeat and PH domain 1a): acts upstream of or within, IMP PMID:33194781
- ltb4r2a (leukotriene B4 receptor 2a): acts upstream of or within, IMP PMID:38097183
- asap1b (ArfGAP with SH3 domain, ankyrin repeat and PH domain 1b): acts upstream of or within, IMP PMID:33194781

Further genes annotated to more specific terms (1):
csf1ra

GO term: positive regulation of macrophage migration
Any process that activates or increases the frequency, rate or extent of macrophage migration.
Identifier: GO:1905523
Synonyms: up regulation of macrophage migration; up-regulation of macrophage migration; upregulation of macrophage migration
Parent terms: is a positive regulation of mononuclear cell migration; is a regulation of macrophage migration
Regulates: positively regulates macrophage migration
Child terms with annotated genes: positive regulation of macrophage chemotaxis (1)
